MBD2 (methyl-CpG binding domain protein 2)
Homo sapiens, ChEA3 tissue library, heart

Content: genes co-expressed with the factor in samples of this tissue

Co-expressed genes (300):
CCDC47, TDRD7, BECN1, RAP1A, CHURC1, WASHC3, TANK, OPTN, MAT2B, UBE2F, NFKB1, MRPS10, DCAF6, MTM1, MTIF3, RNF130, CPQ, PSAP, CSDE1, RAD51C, KLHDC1, PEX3, TRAPPC13, UFSP2, ZNF622,
RP11-793H13.10, ZFYVE21, CAST, AIMP1, RMC1, UPF2, MSL3, RUNDC3B, ETFDH, IFT54, EAF2, RNF135, FLT3LG, IFT46, LIMCH1, RBM34, ZCWPW1, VAMP4, ACAD11, EIF1, ZNF18, TRIM21, MTMR14, ZHX1-C8orf76, CD81,
ARHGAP25, FAM149A, ANGPTL5, SLC25A3, IL15, UMAD1, TSLIG2, VIP, ATG4A, PNPLA4, MCF2, NSMCE2, RP11-343C2.11, SLC4A1AP, SETD3, CCDC158, RAB2A, PSME1, STX4, IL36R, TSKS, CCDC159, CTSF, UCHL5, ZFP69,
HSD17B12, MRPS15, FAM81B, TFB2M, PIWIL4, HCST, ZNF846, CFAP36, MRPS22, DHRS12, NUB1, TRMT61B, COX7A2, LRRC23, RTF2, SCML1, PPP1R36, TTC13, COX7A1, MPP1, GET3, ZMYND15, PDE4A, CD3E, ANKDD1A,
C8G, MAP7D1, LYG1, ALKBH8, DNAJA2, RABEP1, ARPC4-TTLL3, P2RX5, CRYZ, KRABD1, S100A2, PFN4, SEPTIN4, IL20RA, ZNF461, MRPL47, TOR1AIP1, HDDC2, ALKBH3, CATSPER3, DPEP2, INMT-MINDY4, PARD6A, VWA3A, C1orf54,
PARP6, S100A6, UBE2M, TYROBP, AGMO, KIF19, PRIMPOL, MIER1, ZNF34, SLC49A3, CRACDL, CES1P1, DNAJC24, CD247, ZNF576, SLC15A3, ATOX1, RASGRP4, LRP5L, ZNF222, TTC21A, PTS, BOLA3, HERC6, NPM2,
CNTN2, TREM2, INTS8, GTPBP10, GTF3C6, SHLD1, SUPV3L1, SYBU, MYL2, DDX24, BIVM-ERCC5, INTS9, PMF1-BGLAP, EHF, MTRR, PPP1R21, NUDT6, MAEL, TSPAN1, SKAP1, FCRL1, AURKC, AC002985.3, PAM, OCEL1,
CRTAM, CEP19, ZNF143, IGHV5-51, CHURC1-FNTB, PRRG2, MTIF2, NSMAF, TRIP10, FBXL5, MCOLN1, LACTB2, IGLV8-61, AMN1, ELL3, ASB14, UBE3C, IL34, RWDD3, AQP7P3, MON1A, PEX11G, LY86, CALCOCO2, PSEN2,
MUSK, KAT2B, AGFG2, CFAP161, EBNA1BP2, AC008074.1, SLC17A7, RP11-1012A1.4, BLVRA, TRMT2B, ACTN2, LRRC34, TMEM255B, CCDC62, ADAMTS7P1, RAD17, MAGOH, ZFP91-CNTF, PPP3CB, SCGB2B2, CTNNBL1, NOP10, RP1-101G11.2, TSEN2P1, TSNAXIP1,
SIRAL1, CEACAM21, FAM204A, NOX3, TMEM63C, KCNIP3, PPM1M, PSME3, UQCRC1, FAH, ASIP, COPS2, FSAF1, MAP7D3, ABCC8, ZDHHC1, RECQL, LHX9, MLH1, GFAP, CRHR2, VPS26A, CRACR2A, HFE, EXOC3L4,
ACADVL, ZNF25, VBP1, AC084219.2, HYI, HBS1L, PNPO, SNCG, ZNF182, FGD3, FAM114A2, BAG2, UQCR10, WDR49, ZIM2, CNRIP1, ACOT9, OSGIN2, LARP7, NDUFV2, FRA10AC1, CTD-2027I19.2, HTATIP2, HDAC8, USP48,
AIFM1, CLGN, TGFBR2, SLC37A1, WDR25, IL18RAP, UTP15, RNFT1, NMNAT3, FAM13B, COP1, PTPN12, TDRD1, POU6F1, TRIP4, RNASEH2B, DDRGK1, B4GALNT1, VDAC3, GOSR2, SLC25A12, PSMD6, JAK1, DYRK4, CCDC167
